GO term: mRNA splicing, via spliceosome
Species: Xenopus laevis
Database: Gene Ontology annotations
Description: The joining together of exons from one or more primary transcripts of messenger RNA (mRNA) and the excision of intron sequences, via a spliceosomal mechanism, so that mRNA consisting only of the joined exons is produced.
Identifier: GO:0000398
Synonyms: nuclear mRNA splicing, via spliceosome
Parent terms: is a RNA splicing, via transesterification reactions with bulged adenosine as nucleophile; is a mRNA processing
Child terms with annotated genes: spliceosomal complex assembly (18); alternative mRNA splicing, via spliceosome (5); spliceosomal snRNP assembly (18); spliceosomal complex disassembly (1); spliceosomal conformational changes to generate catalytic conformation (2); mRNA cis splicing, via spliceosome (13); spliceosome-depend formation of circular RNA (4)
Aspect: biological process
Evidence codes: IEA electronic annotation; ISS sequence or structural similarity

Genes annotated directly (3):
- syf2.S (SYF2 pre-mRNA splicing factor S homeolog): acts upstream of or within, ISS; IEA
- sf3b1.S (splicing factor 3b subunit 1 S homeolog): acts upstream of or within, ISS; IEA
- snu13.S (small nuclear ribonucleoprotein 13 S homeolog): acts upstream of or within, ISS; IEA

Genes annotated directly: acts upstream of or within, IEA (84):
snrnp200.S, zrsr2.L, sf3b6.S, prpf38b.S, ddx23.L, u2af1.L, lsm7.S, phf5a.S, snrpg.L, snrpe.S, sf3b4.S, smu1.L, dhx38.S, ppie.L, wbp4.L, yju2.L, prpf6.L, cdc5l.S, yju2b.L, lsm4.L, xab2.L, sf3b6.L, rsrc1.S, sf3b1.L, zmat2.L,
zcrb1.L, txnl4a.S, prpf31.L, ddx23.S, snrpc.S, paxbp1.S, zmat2.S, cdc40.L, snrpg.S, cfap410.S, u2af1.S, nhp2.L, lsm3.S, snrnp25.S, plrg1.S, nhp2.S, htatsf1.S, rbm17.L, snu13.L, wbp4.S, strap.L, prpf3.S, sf3b4.L, lsm4.S, cdc5l.L,
rsrc1.L, dhx16.S, snrpa1.S, prpf8.S, lsm8.L, snw1.S, plrg1.L, aqr.L, sf3a3.S, tfip11.L, dhx38.L, lsm8.S, ddx41.L, txnl4b.S, paxbp1.L, snw1.L, sf3b5.S, lsm3.L, gcfc2.S, prpf6.S, lsm6.L, prpf19.L, lsm2.L, ddx46.L, slu7.L,
rbmx2.L, snrpa1.L, prpf38b.L, sart1.S, cdc40.S, crnkl1.S, sf1.S, snrpe.L, snrpd2.L

Genes annotated directly: acts upstream of or within, ISS (9):
- casc3.L (CASC3, exon junction complex subunit L homeolog)
- cwc22.S (CWC22 homolog, spliceosome-associated protein S homeolog)
- hnrnpc.L (heterogeneous nuclear ribonucleoprotein C (C1/C2) L homeolog)
- mettl14.L (methyltransferase 14, N6-adenosine-methyltransferase non-catalytic subunit L homeolog)
- prpf38a.S (pre-mRNA processing factor 38A S homeolog)
- rbm8a.L (RNA binding motif protein 8A L homeolog)
- rbm8a.S (RNA binding motif protein 8A S homeolog)
- snrnp70.L (small nuclear ribonucleoprotein, U1 70kDa subunit L homeolog)
- snrpd3.L (small nuclear ribonucleoprotein D3 polypeptide L homeolog)

Genes annotated directly: acts upstream of or within, IEA; ISS (6):
cwc15.L, cwc15.S, gpkow.S, prpf31.S, smu1.S, snrpf.S

Further genes annotated to more specific terms (41):
- luc7l.L (LUC7-like L homeolog)
- luc7l3.S (LUC7-like 3 pre-mRNA splicing factor S homeolog)
- prpf40a.S (pre-mRNA processing factor 40 homolog A S homeolog)
- sde2.S (SDE2 telomere maintenance homolog (S. pombe) S homeolog)
- ilf3.L (interleukin enhancer binding factor 3 L homeolog)
- prp4k.S (pre-mRNA processing factor kinase PRP4K S homeolog)
- usp39.S (ubiquitin specific peptidase 39 S homeolog)
- sf3a1.L (splicing factor 3a subunit 1 L homeolog)
- rbm5.L (RNA binding motif protein 5 L homeolog)
- khdc4.L (KH domain containing 4, pre-mRNA splicing factor L homeolog)
- rbm22.S (RNA binding motif protein 22 S homeolog)
- clns1a.L (chloride channel, nucleotide-sensitive, 1A L homeolog)
- gemin8.L (gem nuclear organelle associated protein 8 L homeolog)
- ilf3.S (interleukin enhancer binding factor 3 S homeolog)
- qki.L (QKI, KH domain containing, RNA binding L homeolog)
- gemin2.S (gem nuclear organelle associated protein 2 S homeolog)
- isy1.L (ISY1 splicing factor homolog L homeolog)
- prpf40b.L (pre-mRNA processing factor 40 homolog B L homeolog)
- gemin8.S (gem nuclear organelle associated protein 8 S homeolog)
- gemin4.L (gem nuclear organelle associated protein 4 L homeolog)
- rbm5.S (RNA binding motif protein 5 S homeolog)
- srsf10.S (serine/arginine-rich splicing factor 10 S homeolog)
- scnm1.L (sodium channel modifier 1 L homeolog)
- snrpd1.S (small nuclear ribonucleoprotein D1 polypeptide S homeolog)
- prmt7.L (protein arginine methyltransferase 7 L homeolog)
- prpf40a.L (pre-mRNA processing factor 40 homolog A L homeolog)
- dhx9.L (DEAH-box helicase 9 L homeolog)
- clns1a.S (chloride channel, nucleotide-sensitive, 1A S homeolog)
- sf3a1.S (splicing factor 3a subunit 1 S homeolog)
- gemin6.S (gem nuclear organelle associated protein 6 S homeolog)
- prp4k.L (pre-mRNA processing factor kinase PRP4K L homeolog)
- ddx42.L (DEAD-box helicase 42 L homeolog)
- qki.S (QKI, KH domain containing, RNA binding S homeolog)
- luc7l2.S (LUC7-like 2 pre-mRNA splicing factor S homeolog)
- snrpd3.S (small nuclear ribonucleoprotein D3 polypeptide S homeolog)
- usp39.L (ubiquitin specific peptidase 39 L homeolog)
- ncbp2.L (nuclear cap binding protein subunit 2 L homeolog)
- gemin6.L (gem nuclear organelle associated protein 6 L homeolog)
- luc7l3.L (LUC7-like 3 pre-mRNA splicing factor L homeolog)
- luc7l.S (LUC7-like S homeolog)
- prpf40b.S (pre-mRNA processing factor 40 homolog B S homeolog)
